Aromatase Deficiency
Homo sapiens, SMPDB, Enrichment Map gene sets

Identifier: SMP0000565

Genes (12):
AKR1D1, CYP17A1, CYP19A1, HSD17B1, HSD17B3, HSD3B1, SRD5A1, STS, SULT1E1, SULT2B1, UGT2B11, UGT2B17
